# GLUTAMINE

Organism: Homo sapiens
Source: Harmonizome dataset DGIdb Drug Targets 2026
Set type: drug
Association: protein-drug associations by data aggregation and curation
Measurement: association by data aggregation

Genes (8):
SLC38A3 SLC1A5 COL18A1 GPRC6A IGF2 GLS DDIT3 MYC

Link: https://dgidb.org/results?searchType=drug&searchTerms=GLUTAMINE
